Organism: Danio rerio
Source: Alliance of Genome Resources curated wild-type expression
Aspect: zebrafish anatomy

Genes expressed here (1):
- apoeb (apolipoprotein Eb): (Adult, RNA in situ) PMID:10090147

Structure: caudal fin lower lobe
Surface structure that is the ventral portion of the caudal fin.
Identifier: ZFA:0001605
Synonyms: caudal fin ventral lobe
Parent terms: is a anatomical entity; is a surface structure; part of caudal fin
